Organism: Homo sapiens
Source: ChEA3 tissue library, other lower GI
Content: genes co-expressed with the factor in samples of this tissue

Co-expressed genes (300):
SIRT7, FTLP14, BICDL2, BICDL1, HSH2D, AHCYL1, FBXW4, VN1R2, PROM2, SDCBP2, ABCA7, EZR, CNKSR1, SH2D3A, LDHD, CHKB, PPP1R13B, NOXA1, BDH1, PRRG2, HIP1R, BAIAP2L2, SLC27A4, PLAAT2, CLDN3,
ADAMTS6, GALE, SHROOM1, KRT19, LLGL2, CC2D1A, MOGAT3, PTPN18, SYNE4, PCYT2, SFN, CASZ1, ZNF821, TRPM4, IL6R, INPP5J, CDC42BPG, HAGH, SLC6A13, ACBD4, RASSF7, CTC1, MAP7, PSD4, RPSAP70,
HTATIP2, CASP16P, FAAH, TGM3, AGPAT2, MT-CYB, GPRC5C, GGT1, ASCL5, MIR1199, PILRB, TLCD2, BAIAP2L1, AP1M2, SH3GLB2, EFNA1, GET4, TJP3, LIN52, PRR22, CHST5, BIK, NECTIN4, CHMP4C, LAD1,
AMD1P4, BEST4, DDX12P, EPS8L2, HSD17B3, VENTX, TRAF4, LPIN3, ACADVL, TSPAN1, SH2D4A, AARD, ZMYND15, TOP6BL, HTR1D, RP11-347C12.3, KIF12, CTD-2021A8.2, RP11-345J4.3, SEC14L2, FBXW10, DNM2, EEF1DP1, RP5-1187M17.10, GNB5,
MPST, SGK2, BCO1, DHRS13, ANGPT4, KIFC2, OR2A3P, HNF1B, STXBP2, BAIAP3, HDHD3, EXD3, SAA3P, MT-ND2, CSF2RA, SULT4A1, AICDA, HEBP2, GPR35, ARRDC1, ARFIP2, NAPSA, SACK1E, MTATP6P1, AKR7L,
SERINC2, DEGS2, ZNF768, ARHGEF16, RCC2P6, RASA4CP, RIPK3, MTND4LP5, CPTP, MARCHF10, TUBA4A, MFSD2A, ELMO3, TPMT, RPSAP51, AKR1C3, PCDHA9, TNFSF13, HES1, IRF5, SLC52A1, TNFRSF25, TMC4, RABEP2, RAB17,
TKFC, ZNF716, ENTPD8, UBALD2, USP43, TBC1D2, C2orf15, SLC39A4, GPAA1P2, TTC7A, BCL2L15, LTB4R, SLC51B, AKR7A3, CATSPER2P1, HID1, LRRC37A7P, SPAG1, EPS8L1, CYSTM1, RAB11FIP4, RP11-331F4.4, EDN1, COMTD1, MEMO1,
RHPN2, PKP3, RP11-421N8.1, TMEM140, VRK3, VAMP8, LRAT, TMPRSS11BNL, SPTLC1P5, MT-ND3, MST1R, WWC1, MTATP6P2, PTGR1, TMEM82, RP11-490K7.4, NPIPB5, IRX3, MIGA2, IL17RC, ADI1, GAL3ST1, RP11-15G8.1, AC090505.5, GFOD2,
ARHGEF15, RP11-697E2.6, FAM3B, FBXL6, IQCN, PEBP1, ZMYND8, WASH6P, RAPGEF3, KRT2, RDH5, ATG4B, CTD-2384B9.1, RNPEPL1, DPP9, ARHGEF35, TST, MS4A8, MTND1P9, CDK11A, HOOK2, NIT1, ABCC3, RP11-62H7.2, ARPC5L,
ZBTB7B, BEST2, FBXO48, CAPN13, SERPINA12, CORO1B, SLC19A4P, ITGB4, TIGD3, KLK11, SPATA2, ARHGAP8, IGSF23, TMEM125, CLDN15, CDK10, SFTPB, ARL14, SHMT1, SPATA2L, C6orf141, TP73, ECHDC2, LRRC8E, GRAMD2A,
EMC3-AS1, PPP1R16A, TMEM132E, S100A14, GJB1, PCBD2, PAEP, RBP3, FANCD2OS, BTBD6, FMO5, SMIM19, ICA1, APOBEC1, RP11-552E4.3, CFAP57, DGAT2L7P, PDZK1IP1, FXYD2, ZNF488, CYP2C9, NFATC2IP, CRACR2B, DDTL, RGL3,
PRRG4, C1orf210, SFT2D3, CEACAM18, CCDC88B, ZNF513, PTK6, ALDH2, NHERF4, H2AC19, C17orf75, LIPH, CDK2AP2, QNG1, NPIPB3, CLDN4, MTND2P28, CABLES1, ESRP2, SIGIRR, MAGI1, MTCYBP16, FKBP1B, CPT1B, CXCL16

Transcription factor: OVOL2 (ovo like zinc finger 2)
